HMMR-AS1 (HMMR antisense RNA 1)
Homo sapiens, LncTarD

Positively regulated targets (1):
- SIRT6 (sirtuin 6): Lung adenocarcinoma, ceRNA(miR-138), cell proliferation(+);cell metastasis(+); PMID 31128573
